Charcot-Marie-Tooth disease type 4K
Saccharomyces cerevisiae S288C, Alliance of Genome Resources disease annotations

A Charcot-Marie-Tooth disease type 4 that has material basis in homozygous or compound heterozygous mutation in the SURF1 gene on chromosome 9q34.

Identifier: DOID:0110187
Synonyms: autosomal recessive Charcot-Marie-Tooth disease type 4K; CHARCOT-MARIE-TOOTH DISEASE, DEMYELINATING, AUTOSOMAL RECESSIVE, TYPE 4K; Charcot-Marie-Tooth disease, demyelinating, type 4K; CHARCOT-MARIE-TOOTH NEUROPATHY, DEMYELINATING, AUTOSOMAL RECESSIVE, TYPE 4K; CMT4K; SURF1-related Charcot-Marie-Tooth disease type 4
Parent terms: is a Charcot-Marie-Tooth disease type 4; is a autosomal recessive disease
Evidence codes: IEA electronic annotation

Associated genes (1):
- SHY1 (cytochrome oxidase assembly protein SHY1): implicated via orthology, IEA based on SURF1 (Hsa)
